# epidermodysplasia

Organism: Homo sapiens
Source: Harmonizome dataset GeneRIF Biological Term Annotations
Set type: biological term
Association: gene-biological term associations from literature-supported statements describing functions of genes
Measurement: association by literature curation

Genes (7):
TMC6, FLG, RHOH, TMC8, CD1A, CD83, CDH1
